# stat3mediated

Organism: Homo sapiens
Source: Harmonizome dataset GeneRIF Biological Term Annotations
Set type: biological term
Association: gene-biological term associations from literature-supported statements describing functions of genes
Measurement: association by literature curation

Genes (23):
- PRDM1 (PR/SET domain 1)
- SP1 (Sp1 transcription factor)
- LEPR (leptin receptor)
- GATA1 (GATA binding protein 1)
- POMC (proopiomelanocortin)
- CD274 (CD274 molecule)
- HSP90AA1 (heat shock protein 90 alpha family class A member 1)
- FAS (Fas cell surface death receptor)
- AR (androgen receptor)
- VEGFA (vascular endothelial growth factor A)
- CYP3A4 (cytochrome P450 family 3 subfamily A member 4)
- PIAS3 (protein inhibitor of activated STAT 3)
- ALK (ALK receptor tyrosine kinase)
- KLF11 (KLF transcription factor 11)
- NANOG (Nanog homeobox)
- STAT3 (signal transducer and activator of transcription 3)
- CD24 (CD24 molecule)
- LEP (leptin)
- CREBBP (CREB binding lysine acetyltransferase)
- FOXO1 (forkhead box O1)
- NFKB2 (nuclear factor kappa B subunit 2)
- IL6 (interleukin 6)
- CDK9 (cyclin dependent kinase 9)
